Gene set: protein methyltransferase activity (GO:0008276)
Species: Danio rerio
Database: FishEnrichr library GO Molecular Function 2018
Set type: genes annotated to a Gene Ontology molecular function

Genes (19):
dcph1, mettl22, etfbkmt, mettl21a, eed, suz12a, smyd2b, setd3, prdm13, smyd2a, setd6, suz12b, setd4, ntmt2, ntmt1, hemk2, eef1akmt1, eef1akmt2, cskmt
